Set: RHOC GTPase cycle
Species: Homo sapiens
Database: Harmonizome dataset Reactome Pathways 2024
Link: https://reactome.org/PathwayBrowser/#/R-HSA-9013106
Set type: pathway
Association: protein-pathway associations from curated pathways
Measurement: association by literature curation

Genes (74):
ABCD3, ABR, ACBD5, AKAP13, ANLN, ARHGAP1, ARHGAP18, ARHGAP21, ARHGAP26, ARHGAP32, ARHGAP35, ARHGAP39, ARHGAP5, ARHGDIA, ARHGEF1, ARHGEF10, ARHGEF10L, ARHGEF11, ARHGEF12, ARHGEF17, ARHGEF25, ARHGEF28, ARHGEF40, ARHGEF5, BCR,
C1QBP, CAV1, CAVIN1, CCDC187, CIT, DAAM1, DEPDC1B, DIAPH1, DIAPH3, DLC1, ERBIN, FLOT1, FLOT2, FMNL2, FMNL3, IQGAP1, IQGAP3, JUP, LBR, LMAN1, MACO1, MCAM, MCF2, MCF2L, MYO9B,
OPHN1, PIK3R1, PKN1, PKN2, PKN3, PREX1, RACGAP1, RHOA, RHOC, ROCK1, ROCK2, RTKN, SLK, STARD13, STK10, STOM, STX5, TFRC, TJP2, TMPO, VAMP3, VANGL1, VAPB, VAV2
